Myocd (myocardin)
Mus musculus, TransmiR v3, literature

Activated microRNAs (4):
- mmu-mir-1a-2: PMID 24068960
- mmu-mir-143: PMID 19578358
- mmu-mir-145: PMID 19578358
- mmu-mir-133a-1: PMID 24068960
